Organism: Homo sapiens
Source: Harmonizome dataset CTD Gene-Chemical Interactions
Set type: chemical
Association: gene-chemical associations by manual literature curation
Measurement: association by literature curation

Genes (8):
AKT1 BAD BCL2L11 BIRC5 GSK3B IGF1 TGM2 ZNF143

Gene set: monodansylcadaverine
An aminonaphthalene that has formula C17H25N3O2S. (Chemical Entities of Biological Interest Ontology, CHEBI_52007)
Link: http://ctdbase.org/detail.go?type=chem&acc=C008542
